Organism: Sus scrofa
Source: Gene Ontology annotations
Aspect: cellular component
Evidence codes: IEA electronic annotation

Genes annotated directly: part of, IEA (4):
IL2RG IL2 IL2RB IL2RA

GO term: interleukin-2 receptor complex
A protein complex that binds interleukin-2; comprises alpha, beta, and gamma subunits.
Identifier: GO:0005893
Synonyms: IL-2 receptor complex
Parent terms: is a plasma membrane signaling receptor complex
